Relations of Homo sapiens FBXL22 in curated interaction databases, through Pathway Commons

FBXL22 interacts with ACTN2 (IntAct/BioGRID) [PMID 22972877]; BLK (BioGRID) [PMID 33961781]; CLTCL1 (BioGRID) [PMID 33961781]; CTDSP1 (BioGRID) [PMID 33961781]; CUL1 (IntAct/BioGRID) [PMID 22972877]; EEF1A2 (BioGRID) [PMID 33961781]; FLNC (IntAct/BioGRID) [PMID 22972877]; GNAO1 (BioGRID) [PMID 33961781]; NCS1 (BioGRID) [PMID 33961781]; SKP1 (IntAct/BioGRID) [PMID 22972877, 32296183, 33961781]; SRC (BioGRID) [PMID 33961781]; USP22 (BioGRID) [PMID 33961781].
FBXL22 is in a complex with CUL1 (IntAct) [PMID 11961546, 14681455, 15520277, 22972877, 33234069, 34445249]; RBX1 (IntAct) [PMID 11961546, 14681455, 15520277, 22972877, 33234069, 34445249]; SKP1 (IntAct) [PMID 11961546, 14681455, 15520277, 22972877, 33234069, 34445249].